microRNA set: ZSCAN16
Species: Homo sapiens
Database: miEAA, miRTarBase mature

microRNAs (46):
hsa-miR-580-5p hsa-miR-6792-3p hsa-miR-4660 hsa-miR-494-3p hsa-miR-526b-5p hsa-miR-3646 hsa-miR-6769b-3p hsa-miR-4494 hsa-miR-6836-3p hsa-miR-5193 hsa-miR-7111-3p hsa-miR-4640-3p hsa-miR-4766-5p hsa-miR-145-3p hsa-miR-646 hsa-miR-499b-3p hsa-miR-4478 hsa-miR-6883-3p hsa-miR-4723-3p hsa-miR-186-5p hsa-miR-26b-5p hsa-miR-1238-3p hsa-miR-6798-3p hsa-miR-6876-3p hsa-miR-2355-5p
hsa-miR-645 hsa-miR-6736-3p hsa-miR-454-5p hsa-miR-499a-3p hsa-miR-4691-5p hsa-miR-4530 hsa-miR-5002-3p hsa-miR-382-3p hsa-miR-660-3p hsa-miR-6778-3p hsa-miR-6734-3p hsa-miR-3160-5p hsa-miR-4762-3p hsa-miR-3183 hsa-miR-3929 hsa-miR-670-3p hsa-miR-6829-3p hsa-miR-626 hsa-miR-3127-3p hsa-miR-6756-3p hsa-miR-6791-3p
